Organism: Escherichia coli K-12 MG1655
Source: iModulonDB, dataset precise278
Method: independent component analysis of an RNA expression compendium
Expression variance explained: 0.00%

Member genes:
- dmsB (b0895): dimethyl sulfoxide reductase subunit B [Energy production and conversion]
- dmsC (b0896): dimethyl sulfoxide reductase subunit C [Function unknown]
- narK (b1223): nitrate:nitrite antiporter NarK [Inorganic ion transport and metabolism]
- narG (b1224): nitrate reductase A subunit alpha [Energy production and conversion]
- narH (b1225): nitrate reductase A subunit beta [Energy production and conversion]
- narJ (b1226): nitrate reductase 1 molybdenum cofactor assembly chaperone [Energy production and conversion]
- narI (b1227): nitrate reductase A subunit gamma [Energy production and conversion]
- yehD (b2111): putative fimbrial protein YehD [Cell motility]
- ccmG (b2195): holocytochrome c synthetase - thiol:disulfide oxidoreductase CcmG [Post-translational modification, protein turnover,and chaperones]
- ccmF (b2196): holocytochrome c synthetase membrane subunit CcmF [Post-translational modification, protein turnover,and chaperones]
- ccmE (b2197): periplasmic heme chaperone [Post-translational modification, protein turnover,and chaperones]
- ccmC (b2199): heme trafficking system membrane protein CcmC [Intracellular trafficking, secretion, and vesicular transport]
- ccmA (b2201): heme trafficking system ATP-binding protein [Post-translational modification, protein turnover,and chaperones]
- napC (b2202): periplasmic nitrate reductase cytochrome c protein [Energy production and conversion]
- napB (b2203): periplasmic nitrate reductase cytochrome c550 protein [Energy production and conversion]
- napH (b2204): ferredoxin-type protein NapH [Energy production and conversion]
- napG (b2205): ferredoxin-type protein NapG [Energy production and conversion]
- napA (b2206): periplasmic nitrate reductase subunit NapA [Energy production and conversion]
- napD (b2207): NapA signal peptide-binding chaperone NapD [Inorganic ion transport and metabolism]
- napF (b2208): ferredoxin-type protein [Energy production and conversion]
- nirB (b3365): nitrite reductase catalytic subunit NirB [Energy production and conversion]
- nirD (b3366): nitrite reductase subunit NirD [Inorganic ion transport and metabolism]
- nirC (b3367): nitrite transporter NirC [Inorganic ion transport and metabolism]
- nikA (b3476): Ni(2(+)) ABC transporter periplasmic binding protein [Amino acid transport and metabolism]
- nrfA (b4070): cytochrome c552 nitrite reductase [Energy production and conversion]
- nrfB (b4071): periplasmic nitrite reductase penta-heme c-type cytochrome [Energy production and conversion]
- nrfC (b4072): putative menaquinol-cytochrome c reductase 4Fe-4S subunit [Energy production and conversion]
- nrfD (b4073): putative menaquinol-cytochrome c reductase subunit NrfD [Inorganic ion transport and metabolism]
- ykgO (b4506): putative ribosomal protein [Translation, ribosomal structure and biogenesis]

iModulon: NarL iModulon
Regulator: NarL
Function: Nitrate respiration
Category: Energy Metabolism
Overlap with the known regulon: precision 93%, recall 23%
